hemostasis
Danio rerio, ZFIN single-gene phenotypes, by affected structure or process

The stopping of bleeding (loss of body fluid) or the arrest of the circulation to an organ or part.

Identifier: GO:0007599
Parent terms: is a regulation of body fluid levels
Child terms with annotated genes: blood coagulation (13)
Aspect: biological process

Genes whose perturbation gives this phenotype (3):
- f10 (coagulation factor X): (disrupted) f10<mi4003/mi4003> ZDB-PUB-170604-2; (delayed) f10<mi4003/mi4003> ZDB-PUB-170604-2
- vwf (von Willebrand factor): (delayed) WT + MO1-vwf ZDB-PUB-101108-4
- f3a (coagulation factor III, tissue factor a): (disrupted) TU + MO1-f3a ZDB-PUB-220408-2

Further genes annotated to more specific terms (13):
- bambia (BMP and activin membrane bound inhibitor a)
- g6fl (g6f-like)
- hpn (hepsin)
- gp1ba (glycoprotein Ib platelet subunit alpha)
- lrrc32 (leucine rich repeat containing 32)
- nfe2 (nuclear factor, erythroid 2)
- prkcaa (protein kinase C, alpha, a)
- esama (endothelial cell adhesion molecule a)
- f7 (coagulation factor VII)
- itga2b (integrin subunit alpha 2b)
- prkcbb (protein kinase C, beta b)
- f8 (coagulation factor VIII, procoagulant component)
- dcbld2 (discoidin, CUB and LCCL domain containing 2)
